Organism: Caenorhabditis elegans
Source: WormEnrichr library GO Biological Process GeneRIF Predicted zscore
Set type: genes predicted for the term from their co-expression with genes already linked to it

Genes (200):
pnk-1, gta-1, clec-1, ttr-46, Y39A3CL.4, T06E6.10, tre-3, dpf-5, clec-160, mccc-1, hir-1, hpo-34, cpl-1, F38B6.4, pck-2, ttr-25, tyr-4, T04A8.7, H06H21.8, nuo-5, cest-32, asp-4, mop-25.1, nte-1, nspg-7.1,
Y9C9A.16, Y7A5A.1, mma-1, clec-63, pgm-1, lec-1, klf-1, pgp-11, T02C5.1, bckd-1B, hsp-6, cest-26, ipla-7, pod-2, F11F1.1, azin-1, rme-1, gst-36, T21H3.1, smp-2, ivd-1, bcat-1, F02C12.1, Y43C5A.2, tre-4,
F32B5.6, ivns-1, osm-11, tpi-1, ugt-41, glt-1, eat-6, Y32F6A.5, obr-1, ZK1320.3, F25B5.3, F55H12.4, fbxa-182, Y73B6BL.31, kola-2, del-6, vha-6, hxk-2, men-1, kcc-1, cnt-1, acly-1, alh-11, Y53F4B.18, gba-1,
pgp-3, lipl-5, F35E12.10, Y39A1A.22, fshr-1, tps-2, scav-2, ges-1, lec-6, srdh-1, pes-9, kdin-1, tbc-14, tre-2, fat-6, C01B10.3, fat-2, C32F10.8, gpd-3, hsp-43, M28.10, ptr-24, ptr-13, hum-1, enol-1,
F37C4.5, nhr-27, tyr-1, ipgm-1, pfas-1, sptl-1, F40F8.5, col-42, catp-7, M01F1.4, F35C8.5, clec-41, gcp-2.1, K02D10.1, C05D12.2, C05D2.8, exc-15, lys-8, asp-3, aagr-2, nrf-6, irg-7, abt-4, pph-5, emb-8,
spl-3, kat-1, Y69H2.3, tkt-1, spl-1, F25E2.2, mdh-1, B0222.5, hrg-11.4, ogdh-1, zmp-4, asp-2, ptr-21, acs-19, dct-6, imph-1, nas-11, dhs-3, asp-5, T21C9.6, pyc-1, oatr-1, gpx-2, gdh-1, itr-1,
C23H3.2, R31.2, Y37D8A.2, B0303.11, ndg-4, aco-2, acs-1, lact-3, str-176, acp-6, kola-5, gon-2, ptr-8, nhx-8, cest-25, nceh-1, dlat-1, pld-1, Y37E3.17, faah-3, glna-1, acox-1.4, cyp-34A8, gpdh-3, slc-17.6,
F42G2.5, M02D8.5, VF13D12L.3, cpr-6, aagr-1, K02F3.2, col-98, R08F11.1, lbp-6, fbxa-156, atic-1, ampd-1, Y47G6A.5, clec-186, fpn-1.1, egl-4, ltah-1.2, hmit-1.3, cyp-33C9, hrg-11.3, cest-4, gldi-2, clec-50, alh-6, brp-1

Gene set: cellular glucose homeostasis (GO:0001678)
